GOBP_MACROPHAGE_MIGRATION
Homo sapiens, MSigDB 2026.2.Hs, GO biological process

macrophage migration

Exact source: GO:1905517

Members (51):
- AKIRIN1 (akirin 1)
- AZU1 (azurocidin 1)
- C3AR1 (complement C3a receptor 1)
- C5 (complement C5)
- C5AR1 (complement C5a receptor 1)
- CCL2 (C-C motif chemokine ligand 2)
- CCL3 (C-C motif chemokine ligand 3)
- CCL5 (C-C motif chemokine ligand 5)
- CCR2 (C-C motif chemokine receptor 2)
- CD200 (CD200 molecule)
- CD200R1 (CD200 receptor 1)
- CD81 (CD81 molecule)
- CD9 (CD9 molecule)
- CKLF (chemokine like factor)
- CMKLR1 (chemerin chemokine-like receptor 1)
- CORO1C (coronin 1C)
- CSF1 (colony stimulating factor 1)
- CSF1R (colony stimulating factor 1 receptor)
- CX3CL1 (C-X3-C motif chemokine ligand 1)
- CX3CR1 (C-X3-C motif chemokine receptor 1)
- CXCL17 (C-X-C motif chemokine ligand 17)
- DDT (D-dopachrome tautomerase)
- EDN2 (endothelin 2)
- EDNRB (endothelin receptor type B)
- EMILIN1 (elastin microfibril interfacer 1)
- IL34 (interleukin 34)
- LGALS3 (galectin 3)
- MAPK1 (mitogen-activated protein kinase 1)
- MAPK3 (mitogen-activated protein kinase 3)
- MDK (midkine)
- MIF (macrophage migration inhibitory factor)
- MIR128-1 (microRNA 128-1)
- MIR24-1 (microRNA 24-1)
- MMP14 (matrix metallopeptidase 14)
- MMP2 (matrix metallopeptidase 2)
- MSTN (myostatin)
- MTUS1 (microtubule associated scaffold protein 1)
- P2RX4 (purinergic receptor P2X 4)
- P2RY12 (purinergic receptor P2Y12)
- PTK2 (protein tyrosine kinase 2)
- PTK2B (protein tyrosine kinase 2 beta)
- RARRES2 (retinoic acid receptor responder 2)
- RTN4 (reticulon 4)
- SAA1 (serum amyloid A1)
- SLAMF8 (SLAM family member 8)
- STAP1 (signal transducing adaptor family member 1)
- TAFA4 (TAFA chemokine like family member 4)
- THBS1 (thrombospondin 1)
- TNFSF18 (TNF superfamily member 18)
- TREM2 (triggering receptor expressed on myeloid cells 2)
- TRPV4 (transient receptor potential cation channel subfamily V member 4)
